Organism: Homo sapiens
Source: ChEA3 tissue library, other lower GI
Content: genes co-expressed with the factor in samples of this tissue

Co-expressed genes (300):
AKIP1 ECD GTPBP4 AARD RILPL1 APTX METAP2 HSCB PDCD11 GNB5 SOX4 HARS1 TCEAL9 MORN4 DDX50 ATG12 MAPDA TCEANC2 MPLKIP UBE2E2 MROH8 RAD51C RP11-229P13.2 IAH1 SPCS2
ING1 ABHD1 LURAP1 PWP1 FXN RPL31P11 VPS35L CFAP36 ZNF716 LA16C-431H6.6 DDX46 RTF1 RP11-347C12.3 SMNDC1 PHAX CEP112 MRPL33 TATDN3 PSMD14 ZMAT2 IFITM2 ZC3H8 WBP4 RNF222 TATDN1
CDKAL1 PFDN1 COMMD9 SEC11A C12orf43 HMGXB4 CINP ZBTB8A WDR45 KIF6 SERF1A SDR42E2 BBIP1 RPL7AP31 DDX18 ALDH7A1 RP11-15G8.1 MRPL32 MAP7D3 GRK4 ARL10 AC141586.5 S100A13 NIT2 DDX55
RSRC2 IFT38 RRP15 DIABLO ZNF669 XRRA1 NKAP SDAD1P1 RP11-452D2.2 RPP30 AAK1 BOLA2 C12orf76 PFDN4 NUFIP1 SFSWAP BCDIN3D AIRIM C9orf78 COMMD1 CPAMD8 DISP2 THOC5 ZSWIM7 MESD
PRR3 MRPL1 CHURC1 SNRPD1 SUMO2 DYNC1I2 SREK1IP1 SLC38A12 ZCCHC9 THAP2 GTF2F2 FBXL18 TVP23C TM2D1 ALKBH2 REXO2 NAT16 YTHDC1 POU4F2 ZBTB43 IGDCC3 TSLIG1 RSBN1 XXBAC-BPG32J3.22 SNX22
CATSPER2P1 RSBN1L PCNX2 ZNF576 SFI1 NUP42 TTF1 CFDP1 MED10 SSR3 FRG1 CWF19L2 ABHD14A RAB13 TRMT10B RND2 CMSS1 FAAP24 RP11-286N22.8 TMEM14B LRRC8E QPCTL LIN52 DYNC1LI1 DDX21
S1PR2 EXOSC2 ACOT13 ANKRD39 MIS18A TRUB2 SSR2 SHOX CCDC27 SEMA4F SEC61G TMEM39B PSTK DRG2 MAPK9 ZNF584 UTP23 FLYWCH2 CCL22 EMC3-AS1 RPF1 CHAF1B SPTLC1P5 IGFLR1 POLR3GL
TLE4 RPS29 TMEM138 AMD1P4 ZNHIT6 MRPS21 RSRC1 SNRPE CFAP97D1 TMEM18 AHI1 CCDC59 C14orf119 TTC1 RP11-114H24.4 TMEM242 TMEM9 INO80B GNL3L RP11-159H3.1 GATD3 BLOC1S5 PSMD9 NRDE2 TMA16
C1orf56 FAM89B ITGB3BP STRA6 RFXANK CMC2 PSMG4 XXBAC-BPG111L9.8 GRM6 DNAJC7 RP11-468E2.4 MAPK12 DCAF4 NUBPL B9D2 RPLP2 ZC2HC1A APBA2 TMEM237 MITF ELP6 COMMD5 DCPS SNRNP27 IFITM3
BEX3 MGC2752 BLOC1S3 TCEAL4 TMBIM4 TMEM217 ZMAT5 ARL3 SEC62 ZNF766 RUVBL1 CKLF EIF5B COPS7B MRPS11 RP11-552E4.3 WRAP53 RP11-62H7.2 TNFRSF8 PIGU NMT2 ZCCHC17 RPL35P4 PMS2P4 MTDH
SDHAF4 FHIT INO80B-WBP1 CPT1C IQCN AC012454.4 CDK5 TXN EXOG BUD31 ORAI2 U2AF1 C1orf35 CMB9-22P13.1 UQCC2 FARS2 EIF2S2 APOBEC3C RP11-644F5.10 STMP1 SYTL4 EIF3J BRD3 SEM1 RWDD1
PLEKHH3 LRRC37A7P TBCA PRAF2 POLR2F C12orf57 DNAJC30 NHP2 ISY1 TCEAL8 YIF1B NKAPD1 KLK10 RRAS AKR1B1 MRPS33 GTF2F1 TIPIN MAGOH CHEK2 RBM28 WDR70 CYB5D2 RP11-81A22.5 FIP1L1

Transcription factor: PKNOX1 (PBX/knotted 1 homeobox 1)
